Contracture of joint
Homo sapiens, Enrichr library DisGeNET

Set type: genes associated with a disease
Resource: https://www.disgenet.org

Genes (139):
FLVCR2, STAC3, NT5C2, POR, SDHD, IARS2, TTN, ORAI1, RYR1, MYMK, GBA1, IRF5, SIL1, AP4E1, TBC1D20, PMM2, TAPT1, SGCG, DNM2, PPT1, GNPAT, CRYAB, BIN1, LPIN2, B4GALT7,
SDHA, CCN2, FHL1, SON, SMARCAD1, IDS, B3GALT6, LIAS, SLC12A6, COQ7, CAPN3, GUSB, LAMA2, COL6A2, KRT1, KLC2, DMD, TPM3, ERCC2, GNS, POMK, MMP1, SLC2A10, GAD1, NACC1,
LARGE1, POMT2, VPS11, SLC25A19, EXOSC3, CACNA1A, SDHAF1, EMD, VPS33A, CHRND, SLC1A2, PLOD2, RBM28, HIKESHI, ALG1, SNAP25, RAB18, FKTN, NEFL, AP4B1, UCHL1, DARS2, ELN, GDF5, CHRNA1,
CAVIN1, UBA1, CHRNG, ZMPSTE24, FBN1, COL7A1, MED12, PIGA, NKX3-2, FUCA1, AP4S1, PEX7, MFN2, DST, CAV1, BANF1, SLC39A14, PSMB8, MAGEL2, COL11A2, SGCA, CCR6, SLC16A2, CREBBP, OTUD6B,
MTM1, GSC, TRPV3, PLEC, SLC25A46, LEMD3, BRAT1, PLP1, KLHL40, SAMHD1, COL6A1, CHST3, COL2A1, SELENON, GLE1, LMNA, POLD1, RAB3GAP2, MLXIPL, GDAP1, POMT1, ARX, SMN2, TRPV4, ALG9,
SLC9A6, TPM2, KCNJ6, FKBP10, MPDU1, IDUA, HLA-DRB1, HSPD1, COL12A1, LTBP4, EP300, COL6A3, ACADS, VPS53
